Sorex pacificus: curated Gene Ontology annotations
Source: UniProt-GOA
Evidence codes: ISS sequence or structural similarity

mitochondrial inner membrane (cellular component, GO:0005743)
- MT-CYB (Cytochrome b): located in, ISS
